Organism: Mus musculus
Source: Alliance of Genome Resources curated wild-type expression (part 4 of 10)
Aspect: anatomical structure

Genes expressed here, continued:
- Eif2b1: (TS23, RNA in situ) PMID:16602821; (TS28, RNA in situ) PMID:16602821
- Eif2b3: (TS28, RNA in situ) PMID:16602821; (TS23, RNA in situ) PMID:16602821
- Eif2b4: (TS23, RNA in situ) PMID:16602821; (TS28, RNA in situ) PMID:16602821
- Eif2b5: (TS23, RNA in situ) PMID:16602821; (TS28, RNA in situ) PMID:16602821
- Eif3a: (TS28, RNA in situ) PMID:16602821; (TS23, RNA in situ) PMID:16602821
- Eif3b (eukaryotic translation initiation factor 3, subunit B): (TS27, RNA in situ) PMID:16033648
- Eif3c: (TS23, RNA in situ) PMID:16602821; (TS28, RNA in situ) PMID:16602821
- Eif3h (eukaryotic translation initiation factor 3, subunit H): (TS28, RNA in situ) PMID:16602821; (TS23, RNA in situ) PMID:16602821
- Eif4a1: (TS27, RNA in situ) PMID:16033648
- Eif4e3 (eukaryotic translation initiation factor 4E member 3): (TS28, RNA in situ) PMID:16602821; (TS23, RNA in situ) PMID:16602821
- Eif4ebp1: (TS28, RNA in situ) PMID:16602821; (TS23, RNA in situ) PMID:16602821
- Eif4h: (TS28, knock-in reporter) PMID:24194600
- Eif5: (TS28, RNA in situ) PMID:15226823
- Eipr1: (TS28, RNA in situ) PMID:15226823
- Elavl1: (TS28, RNA in situ) PMID:16602821; (TS23, RNA in situ) PMID:16602821
- Elavl2 (ELAV like RNA binding protein 2): (TS28, RT-PCR); (TS27, RNA in situ) PMID:16033648; 2 more
- Elavl3: (TS23, RNA in situ) PMID:16602821; (TS27, RNA in situ) PMID:16033648; 1 more
- Elavl4: (TS28, western) PMID:20584986; (TS22, RNA in situ) PMID:22895702; 3 more
- Elf2: (TS28, RNA in situ) PMID:16602821; (TS28, RNA in situ) PMID:15226823; 2 more
- Elf3: (TS23, RNA in situ) PMID:16602821; (TS28, RNA in situ) PMID:16602821
- Elfn1: (TS28, western) PMID:25047565; (TS24, immunohistochemistry) PMID:25047565; 1 more
- Elk1: (TS22, RNA in situ) PMID:14681479
- Elk3: (TS22, RNA in situ) PMID:14681479
- Elk4: (TS28, RNA in situ) PMID:16602821; (TS23, RNA in situ) PMID:16602821
- Elmo1 (engulfment and cell motility 1): (TS23, RNA in situ) PMID:16602821; (TS28, RNA in situ) PMID:16443196; 4 more
- Elmo2: (TS27, RNA in situ) PMID:16443196; (TS28, RNA in situ) PMID:16443196; 3 more
- Elmo3: (TS23, RNA in situ) PMID:16602821; (TS28, RNA in situ) PMID:31521773; 1 more
- Elmod1: (TS28, knock-in reporter) PMID:24194600
- Elof1: (TS28, knock-in reporter) PMID:24194600
- Elovl2: (TS22, RNA in situ) PMID:14681479
- Elovl5 (ELOVL fatty acid elongase 5): (TS22, RNA in situ) PMID:14681479
- Elovl6: (TS22, RNA in situ) PMID:14681479
- Emc10: (TS28, knock-in reporter) PMID:24194600
- Emc8: (TS28, knock-in reporter) PMID:24194600
- Emg1: (TS28, knock-in reporter) PMID:24194600; (TS28, RNA in situ) PMID:20858271
- Eml1: (TS28, RNA in situ) PMID:15226823
- Eml2: (TS28, knock-in reporter) PMID:24194600
- Eml4 (echinoderm microtubule associated protein like 4): (TS28, RNA in situ) PMID:17196341; (TS28, western) PMID:17196341; 3 more
- Emx1: (TS25, immunohistochemistry) PMID:8843394; (TS28, immunohistochemistry) PMID:8843394; 4 more
- Emx2: (TS26, RNA in situ) PMID:15084498; (TS23, RNA in situ) PMID:17207666; 5 more
- En1: (TS27, RT-PCR) PMID:28809922; (TS28, RT-PCR) PMID:28809922; 3 more
- En2 (engrailed 2): (TS23, RNA in situ) PMID:16602821; (TS24, RT-PCR) PMID:28809922; 4 more
- Enah: (TS28, RNA in situ) PMID:16602821; (TS28, western) PMID:10069337; 4 more
- Enc1: (TS22, RNA in situ) PMID:14681479; (TS28, RNA in situ) PMID:16602821; 1 more
- Eno1: (TS28, RNA in situ) PMID:16602821; (TS23, RNA in situ) PMID:16602821; 1 more
- Eno2: (TS23, RNA in situ) PMID:16602821; (TS28, RNA in situ) PMID:16602821; 2 more
- Eno3: (TS28, RT-PCR); (TS22, RNA in situ) PMID:14681479
- Enoph1 (enolase-phosphatase 1): (TS22, RNA in situ) PMID:14681479
- Enox1: (TS28, knock-in reporter) PMID:24194600
- Enpp1: (TS28, RNA in situ) PMID:16602821; (TS23, RNA in situ) PMID:16602821
- Enpp2: (TS27, RT-PCR) PMID:22465231; (TS23, RNA in situ) PMID:16602821; 5 more
- Enpp5 (ectonucleotide pyrophosphatase/phosphodiesterase 5): (TS28, RNA in situ) PMID:16602821; (TS28, knock-in reporter) PMID:24194600; 1 more
- Ensa: (TS28, RNA in situ) PMID:16602821; (TS23, RNA in situ) PMID:16602821
- Entpd3: (TS22, RNA in situ) PMID:14681479
- Entpd4: (TS28, RNA in situ) PMID:16602821; (TS23, RNA in situ) PMID:16602821
- Entpd6: (TS22, RNA in situ) PMID:14681479
- Eomes: (TS23, immunohistochemistry) PMID:33042990; (TS23, immunohistochemistry) PMID:23863479; 11 more
- Epas1: (TS28, knock-in reporter) PMID:24194600
- Epb41: (TS23, RNA in situ) PMID:16602821; (TS28, RNA in situ) PMID:15226823; 1 more
- Epb41l1: (TS28, knock-in reporter) PMID:24194600
- Epb41l2: (TS23, RNA in situ) PMID:16602821; (TS28, RNA in situ) PMID:15226823; 1 more
- Epb41l3: (TS23, RNA in situ) PMID:16602821; (TS28, RNA in situ) PMID:16602821
- Epb41l4b: (TS28, knock-in reporter) PMID:24194600
- Epcam: (TS28, RNA in situ) PMID:16602821; (TS23, RNA in situ) PMID:16602821
- Epha1: (TS28, RNA in situ) PMID:16602821; (TS23, RNA in situ) PMID:16602821
- Epha10: (TS28, knock-in reporter) PMID:24194600
- Epha2: (TS28, RNA in situ) PMID:7609620; (TS28, RNA in situ) PMID:16602821; 1 more
- Epha3 (Eph receptor A3): (TS22, RNA in situ) PMID:14681479; (TS23, RNA in situ) PMID:16602821; 3 more
- Epha4: (TS28, immunohistochemistry) PMID:14516691; (TS27, immunohistochemistry) PMID:14516691; 7 more
- Epha5: (TS25, RNA in situ) PMID:9221918; (TS22, RNA in situ) PMID:9221918; 4 more
- Epha6: (TS22, RNA in situ) PMID:34321999; (TS28, RNA in situ) PMID:16602821; 1 more
- Epha7: (TS25, RNA in situ) PMID:8541219; (TS22, RNA in situ) PMID:14681479; 9 more
- Epha8: (TS23, RNA in situ) PMID:16602821; (TS28, RNA in situ) PMID:16602821
- Ephb1: (TS23, RNA in situ) PMID:7609620; (TS23, RNA in situ) PMID:16602821; 4 more
- Ephb2: (TS22, RNA in situ) PMID:14681479; (TS23, RNA in situ) PMID:16602821; 1 more
- Ephb3: (TS23, RNA in situ) PMID:16602821; (TS28, RNA in situ) PMID:16602821
- Ephb4: (TS28, RT-PCR)
- Ephb6: (TS28, RNA in situ) PMID:16602821; (TS22, RNA in situ) PMID:14681479; 1 more
- Epm2a: (TS28, RNA in situ) PMID:11355878
- Epop: (TS28, RNA in situ) PMID:23180766
- Eps8: (TS23, RNA in situ) PMID:16602821; (TS28, RNA in situ) PMID:16602821; 1 more
- Eps8l3: (TS22, RNA in situ) PMID:14681479
- Epyc: (TS23, RNA in situ) PMID:16602821; (TS28, RNA in situ) PMID:16602821
- Erbb2: (TS28, RT-PCR)
- Erbb3: (TS28, RT-PCR)
- Erbb4: (TS27, RT-PCR) PMID:29317193; (TS26, RNA in situ) PMID:9342050
- Erc1: (TS28, knock-in reporter) PMID:24194600
- Erc2: (TS28, RNA in situ) PMID:16602821; (TS23, RNA in situ) PMID:16602821
- Ercc3: (TS26, RNA in situ) PMID:7805288; (TS28, RNA in situ) PMID:7805288; 1 more
- Ercc4: (TS28, RNA in situ) PMID:16602821; (TS23, RNA in situ) PMID:16602821
- Ercc5: (TS23, RNA in situ) PMID:16602821; (TS28, RNA in situ) PMID:16602821
- Erdr1x: (TS28, RNA in situ) PMID:16602821; (TS23, RNA in situ) PMID:16602821
- Erdr1y: (TS23, RNA in situ) PMID:16602821; (TS28, RNA in situ) PMID:16602821
- Erg: (TS22, RNA in situ) PMID:14681479
- Erh: (TS22, RNA in situ) PMID:14681479
- Ermp1: (TS28, knock-in reporter) PMID:24194600
- Ern2: (TS23, RNA in situ) PMID:16602821; (TS28, RNA in situ) PMID:16602821
- Esco2: (TS22, RNA in situ) PMID:14681479
- Esd: (TS22, RNA in situ) PMID:14681479
- Espl1: (TS22, RNA in situ) PMID:14681479
- Esr1: (TS28, RNA in situ) PMID:15226823; (TS22, RNA in situ) PMID:14681479; 4 more
- Esr2: (TS27, RT-PCR) PMID:10867819; (TS25, RT-PCR) PMID:10867819; 3 more
- Esrp1: (TS27, RNA in situ) PMID:16033648
- Esrra: (TS28, knock-in reporter) PMID:24194600; (TS28, knock-in reporter)
- Esrrg: (TS28, knock-in reporter)
- Ess2: (TS23, RNA in situ) PMID:16602821; (TS28, RT-PCR) PMID:14614146; 1 more
- Etf1: (TS23, RNA in situ) PMID:16602821; (TS28, RNA in situ) PMID:16602821
- Etfa: (TS22, RNA in situ) PMID:14681479
- Etfdh: (TS22, RNA in situ) PMID:14681479
- Ets1: (TS22, RNA in situ) PMID:14681479
- Etv1: (TS28, RNA in situ) PMID:16602821; (TS23, RNA in situ) PMID:16602821
- Etv3: (TS23, RNA in situ) PMID:16602821; (TS28, RNA in situ) PMID:16602821
- Etv5: (TS28, RNA in situ) PMID:16602821; (TS23, RNA in situ) PMID:16602821
- Etv6 (ets variant 6): (TS22, RNA in situ) PMID:14681479; (TS23, RNA in situ) PMID:16602821; 1 more
- Evl: (TS28, western) PMID:10069337; (TS23, RNA in situ) PMID:16602821; 3 more
- Evx1: (TS23, RNA in situ) PMID:16602821; (TS28, RNA in situ) PMID:16602821
- Evx2: (TS23, RNA in situ) PMID:16602821; (TS28, RNA in situ) PMID:16602821
- Ewsr1: (TS28, western) PMID:28453628; (TS28, western) PMID:30354839; 1 more
- Exosc6: (TS23, RNA in situ) PMID:16602821; (TS28, RNA in situ) PMID:16602821
- Exosc8: (TS28, knock-in reporter) PMID:24194600
- Ext1: (TS23, RNA in situ) PMID:21267068; (TS22, RNA in situ) PMID:14681479
- Ext2: (TS23, RNA in situ) PMID:16602821; (TS28, RNA in situ) PMID:16602821
- Extl3: (TS22, RNA in situ) PMID:14681479
- Eya3: (TS28, RNA in situ) PMID:15226823
- Ezh2: (TS28, RT-PCR); (TS22, immunohistochemistry) PMID:24553933; 2 more
- Ezr (ezrin): (TS28, RNA in situ) PMID:15465499; (TS26, RNA in situ) PMID:15465499; 4 more
- F2r: (TS23, RNA in situ) PMID:16602821; (TS28, RNA in situ) PMID:16602821
- F2rl1: (TS28, RT-PCR) PMID:20152175; (TS23, RNA in situ) PMID:16602821; 1 more
- F2rl2: (TS23, RNA in situ) PMID:16602821; (TS28, RNA in situ) PMID:16602821
- F2rl3: (TS23, RNA in situ) PMID:16602821; (TS28, RNA in situ) PMID:16602821
- F8: (TS28, RT-PCR)
- Fabp3: (TS28, RT-PCR); (TS22, RNA in situ) PMID:14681479
- Fabp4: (TS28, RNA in situ) PMID:16602821; (TS23, RNA in situ) PMID:16602821
- Fabp5 (fatty acid binding protein 5, epidermal): (TS28, RNA in situ) PMID:16602821; (TS23, RNA in situ) PMID:16602821
- Fabp7: (TS23, RNA in situ) PMID:16602821; (TS28, RNA in situ) PMID:16602821; 6 more
- Fadd (Fas associated via death domain): (TS28, RT-PCR)
- Fads1 (fatty acid desaturase 1): (TS22, RNA in situ) PMID:14681479
- Fads2 (fatty acid desaturase 2): (TS22, RNA in situ) PMID:14681479
- Faf1: (TS28, RT-PCR)
- Fam114a2: (TS22, RNA in situ) PMID:14681479
- Fam120a: (TS28, RNA in situ) PMID:15226823; (TS28, immunohistochemistry) PMID:18413649
- Fam120b: (TS28, knock-in reporter) PMID:24194600
- Fam131a: (TS28, RNA in situ) PMID:16602821; (TS23, RNA in situ) PMID:16602821
- Fam13b: (TS28, knock-in reporter) PMID:24194600
- Fam171b: (TS28, RNA in situ) PMID:16602821; (TS23, RNA in situ) PMID:16602821
- Fam193b: (TS23, RNA in situ) PMID:16602821; (TS28, RNA in situ) PMID:16602821
- Fam217b (family with sequence similarity 217, member B): (TS28, knock-in reporter) PMID:24194600
- Fam222b (family with sequence similarity 222, member B): (TS28, RNA in situ) PMID:16602821; (TS23, RNA in situ) PMID:16602821
- Fam234b: (TS28, RNA in situ) PMID:16602821; (TS23, RNA in situ) PMID:16602821
- Fam3c: (TS28, western) PMID:27256505
- Fam89b: (TS28, RNA in situ) PMID:10512749
- Fancc: (TS28, RNA in situ) PMID:15226823
- Fance: (TS28, RNA in situ) PMID:15226823
- Farp1: (TS28, RNA in situ) PMID:16602821; (TS23, RNA in situ) PMID:16602821
- Farp2 (FERM, RhoGEF and pleckstrin domain protein 2): (TS25, RNA in situ) PMID:12935915; (TS27, RNA in situ) PMID:12935915; 5 more
- Fars2: (TS22, RNA in situ) PMID:14681479
- Farsa: (TS22, RNA in situ) PMID:14681479
- Farsb: (TS22, RNA in situ) PMID:14681479
- Fas: (TS28, RT-PCR)
- Fasn: (TS22, RNA in situ) PMID:14681479
- Fastkd5: (TS28, knock-in reporter) PMID:24194600
- Fat1: (TS28, RNA in situ) PMID:16059920
- Fat2: (TS28, RNA in situ) PMID:16059920
- Fat3: (TS22, immunohistochemistry) PMID:17131403; (TS28, RNA in situ) PMID:16059920; 1 more
- Fat4: (TS28, RNA in situ) PMID:16059920
- Fbl: (TS28, western) PMID:28337219
- Fbln5: (TS28, RNA in situ) PMID:16602821
- Fbxl16 (F-box and leucine-rich repeat protein 16): (TS28, knock-in reporter) PMID:24194600
- Fbxl20: (TS28, knock-in reporter) PMID:24194600
- Fbxl21: (TS28, knock-in reporter) PMID:24194600
- Fbxl5: (TS23, RNA in situ) PMID:16602821; (TS28, RNA in situ) PMID:16602821
- Fbxo11 (F-box protein 11): (TS28, knock-in reporter) PMID:24194600
- Fbxo25: (TS28, RNA in situ) PMID:16278047
- Fbxo30: (TS28, knock-in reporter) PMID:24194600
- Fbxo31: (TS28, knock-in reporter) PMID:24194600
- Fbxo38: (TS23, RNA in situ) PMID:16602821; (TS28, RNA in situ) PMID:16602821
- Fbxo41: (TS28, western) PMID:26063905; (TS28, RT-PCR) PMID:26063905
- Fbxw2: (TS23, RNA in situ) PMID:16602821; (TS28, RNA in situ) PMID:16602821
- Fbxw9: (TS28, knock-in reporter) PMID:24194600
- Fcer1g: (TS23, RNA in situ) PMID:16602821; (TS28, RNA in situ) PMID:16602821
- Fdft1: (TS22, RNA in situ) PMID:14681479
- Fdps: (TS22, RNA in situ) PMID:14681479
- Fdxacb1 (ferredoxin-fold anticodon binding domain containing 1): (TS28, knock-in reporter) PMID:24194600
- Fem1a (fem 1 homolog a): (TS28, RNA in situ) PMID:16602821; (TS23, RNA in situ) PMID:16602821
- Fem1b (fem 1 homolog b): (TS23, RNA in situ) PMID:16602821; (TS28, RNA in situ) PMID:16602821
- Fem1c: (TS23, RNA in situ) PMID:16602821; (TS28, RNA in situ) PMID:16602821
- Fer: (TS23, RNA in situ) PMID:16602821; (TS28, RNA in situ) PMID:16602821
- Ferd3l: (TS28, RT-PCR) PMID:11472856
- Fes: (TS28, RNA in situ) PMID:16602821; (TS23, RNA in situ) PMID:16602821
- Fez1 (fasciculation and elongation protein zeta 1): (TS28, western) PMID:18647754
- Fezf2: (TS28, RNA in situ) PMID:16602821; (TS23, RNA in situ) PMID:16602821
- Fgd1 (FYVE, RhoGEF and PH domain containing 1): (TS28, RT-PCR)
- Fgf1: (TS23, RNA in situ) PMID:16602821; (TS23, RNA in situ) PMID:15080504; 1 more
- Fgf11: (TS22, RNA in situ) PMID:14681479; (TS23, RNA in situ) PMID:16602821; 2 more
- Fgf12 (fibroblast growth factor 12): (TS28, RNA in situ) PMID:10644718
- Fgf13: (TS22, RNA in situ) PMID:14681479; (TS28, RNA in situ) PMID:10644718; 1 more
- Fgf14: (TS22, RNA in situ) PMID:17953485; (TS22, RNA in situ) PMID:14681479; 2 more
- Fgf18: (TS22, RNA in situ) PMID:14681479
- Fgf22: (TS28, knock-in reporter) PMID:24194600
- Fgf9: (TS28, RT-PCR); (TS28, knock-in reporter) PMID:24194600
- Fgfr1: (TS24, RNA in situ) PMID:1315677; (TS28, RT-PCR); 6 more
- Fgfr2: (TS22, RNA in situ) PMID:16123981; (TS22, RNA in situ) PMID:14681479; 3 more
- Fgfr3: (TS28, northern) PMID:8382556; (TS23, RNA in situ) PMID:16602821; 2 more
- Fgfr4: (TS23, RNA in situ) PMID:16602821; (TS28, RNA in situ) PMID:16602821; 1 more
- Fgfrl1: (TS23, RNA in situ) PMID:16602821; (TS28, RNA in situ) PMID:16602821
- Fh1: (TS22, RNA in situ) PMID:14681479
- Fhl1: (TS22, RNA in situ) PMID:14681479
- Fibcd1: (TS28, RT-PCR) PMID:35916241; (TS22, RT-PCR) PMID:35916241
- Fitm2 (fat storage-inducing transmembrane protein 2): (TS28, knock-in reporter) PMID:24194600
- Fjx1: (TS28, RNA in situ) PMID:16059920; (TS28, RNA in situ) PMID:10072791
- Fkbp15: (TS26, RNA in situ) PMID:16756961; (TS26, immunohistochemistry) PMID:16756961
- Fkbp1b: (TS28, knock-in reporter) PMID:24194600
- Fkbp2: (TS23, RNA in situ) PMID:16602821; (TS28, RNA in situ) PMID:16602821
- Fkbp3: (TS22, RNA in situ) PMID:14681479
- Fkbp5: (TS28, RT-PCR)
- Fkbp7: (TS28, RNA in situ) PMID:16602821; (TS23, RNA in situ) PMID:16602821
- Fktn: (TS28, RNA in situ) PMID:12408965; (TS28, RNA in situ) PMID:16602821; 3 more
- Flot1: (TS22, RNA in situ) PMID:14681479
- Flot2: (TS28, RT-PCR)
- Flrt2: (TS28, RNA in situ) PMID:16602821; (TS23, RNA in situ) PMID:21673655; 1 more
- Flrt3: (TS28, RNA in situ) PMID:38713721; (TS23, RNA in situ) PMID:21673655
- Flt1: (TS23, RNA in situ) PMID:16602821; (TS28, RNA in situ) PMID:16602821; 1 more
- Flt3: (TS23, RNA in situ) PMID:16602821; (TS28, RNA in situ) PMID:16602821
- Flt3l: (TS23, RNA in situ) PMID:16602821; (TS28, RNA in situ) PMID:16602821
- Flt4: (TS28, RNA in situ) PMID:16602821; (TS23, RNA in situ) PMID:16602821
- Flywch1: (TS28, knock-in reporter) PMID:24194600
- Flywch2: (TS28, knock-in reporter) PMID:24194600
- Fmc1: (TS28, knock-in reporter) PMID:24194600
- Fmnl3: (TS28, knock-in reporter) PMID:24194600
- Fmo3: (TS23, RNA in situ) PMID:16602821; (TS28, RNA in situ) PMID:16602821
- Fmod: (TS23, RNA in situ) PMID:16602821; (TS28, RNA in situ) PMID:16602821; 1 more
- Fmr1: (TS28, northern) PMID:19362146; (TS27, RNA in situ) PMID:16033648; 2 more
- Fnbp1: (TS28, RT-PCR) PMID:22465231; (TS24, RT-PCR) PMID:22465231; 2 more
- Fnta: (TS28, RT-PCR)
- Fos: (TS28, RT-PCR) PMID:24633737; (TS28, RT-PCR)
- Fosl2: (TS28, RNA in situ) PMID:7700631
- Foxa1: (TS28, immunohistochemistry) PMID:15567715; (TS23, RNA in situ) PMID:16602821; 1 more
- Foxa2 (forkhead box A2): (TS28, RNA in situ) PMID:16602821; (TS23, RNA in situ) PMID:16602821
- Foxa3: (TS23, RNA in situ) PMID:16602821; (TS28, RNA in situ) PMID:16602821
- Foxb2: (TS22, RNA in situ) PMID:14681479
- Foxc2: (TS28, RNA in situ) PMID:16602821
- Foxd1: (TS23, RNA in situ) PMID:16602821; (TS28, RNA in situ) PMID:16602821
- Foxd3: (TS22, RNA in situ) PMID:14681479; (TS23, RNA in situ) PMID:16602821; 1 more
- Foxe3: (TS22, RNA in situ) PMID:14681479
- Foxg1: (TS28, western) PMID:27224923; (TS26, RNA in situ) PMID:7959731; 2 more
- Foxj2: (TS23, RNA in situ) PMID:16602821; (TS28, RNA in situ) PMID:16602821; 1 more
- Foxk1: (TS23, RNA in situ) PMID:16602821; (TS28, RNA in situ) PMID:16602821
- Foxl1 (forkhead box L1): (TS22, RNA in situ) PMID:14681479
- Foxm1: (TS23, RNA in situ) PMID:16602821; (TS22, RNA in situ) PMID:14681479; 1 more
- Foxn1: (TS28, RNA in situ) PMID:16602821; (TS23, RNA in situ) PMID:16602821
- Foxn4: (TS28, RNA in situ) PMID:16602821; (TS23, RNA in situ) PMID:16602821
- Foxo1: (TS26, RNA in situ) PMID:16326148; (TS28, immunohistochemistry) PMID:28213137; 4 more
- Foxo3: (TS28, RNA in situ) PMID:16602821; (TS26, RNA in situ) PMID:16326148; 2 more
- Foxo4: (TS28, RNA in situ) PMID:16602821; (TS23, RNA in situ) PMID:16602821
- Foxo6: (TS28, RNA in situ) PMID:16326148; (TS26, RNA in situ) PMID:12857750; 1 more
- Foxp1: (TS28, northern) PMID:14980377; (TS25, RNA in situ) PMID:12687690; 1 more
- Foxp2: (TS28, RNA in situ) PMID:16602821; (TS23, RNA in situ) PMID:16602821
- Foxp3: (TS28, RNA in situ) PMID:16602821; (TS23, RNA in situ) PMID:16602821
- Foxp4: (TS23, RNA in situ) PMID:16602821; (TS28, RNA in situ) PMID:16602821
- Foxred2: (TS28, knock-in reporter) PMID:24194600
- Fpgs: (TS28, RT-PCR)
- Frat1: (TS27, knock-in reporter) PMID:10534617; (TS28, knock-in reporter) PMID:10534617; 1 more
- Frat2: (TS22, RNA in situ) PMID:14681479; (TS28, knock-in reporter) PMID:15681612; 1 more
- Frk: (TS28, RT-PCR)
- Frmd4b: (TS28, knock-in reporter) PMID:24194600
- Frmd7: (TS27, western) PMID:19892780
- Frrs1l: (TS28, knock-in reporter) PMID:27236917; (TS28, knock-in reporter) PMID:24194600
- Frzb: (TS22, RNA in situ) PMID:14681479; (TS23, RNA in situ) PMID:21267068
- Fstl1: (TS28, knock-in reporter) PMID:24194600; (TS28, RNA in situ) PMID:19595790; 2 more
- Fstl5: (TS23, RNA in situ) PMID:16602821; (TS28, RNA in situ) PMID:16602821
- Fth1: (TS28, RNA in situ) PMID:16602821; (TS22, RNA in situ) PMID:14681479; 1 more
- Ftsj3: (TS28, RNA in situ) PMID:16602821; (TS23, RNA in situ) PMID:16602821
- Fubp1: (TS23, RNA in situ) PMID:16602821; (TS27, RNA in situ) PMID:16033648; 1 more
- Fubp3: (TS22, RNA in situ) PMID:14681479
- Fuca1: (TS22, RNA in situ) PMID:14681479
- Fuca2 (fucosidase, alpha-L- 2, plasma): (TS22, RNA in situ) PMID:14681479
- Furin: (TS28, knock-in reporter) PMID:24194600
- Fus: (TS27, RNA in situ) PMID:16033648; (TS28, western) PMID:28453628; 1 more
- Fxr1: (TS27, RNA in situ) PMID:16033648
- Fxr2: (TS27, RNA in situ) PMID:16033648
- Fyco1: (TS23, RNA in situ) PMID:16602821; (TS28, RNA in situ) PMID:16602821
- Fyn: (TS28, western) PMID:15716419; (TS28, RNA in situ) PMID:9655502; 1 more
- Fzd1: (TS28, knock-in reporter); (TS28, RNA in situ) PMID:15226823; 2 more
- Fzd10: (TS27, RNA in situ) PMID:19056517; (TS28, knock-in reporter); 2 more
- Fzd2: (TS28, RNA in situ) PMID:15226823; (TS23, RNA in situ) PMID:21267068; 2 more
- Fzd3: (TS28, RNA in situ) PMID:16487141; (TS23, RNA in situ) PMID:21267068; 1 more
- Fzd5: (TS28, RNA in situ) PMID:15226823
- Fzd6: (TS28, RNA in situ) PMID:15226823; (TS23, RNA in situ) PMID:21267068; 1 more
- Fzd7: (TS22, RNA in situ) PMID:14681479; (TS23, RNA in situ) PMID:21267068
- Fzd8: (TS22, RNA in situ) PMID:17953485; (TS22, RNA in situ) PMID:14681479; 2 more
- Fzd9: (TS23, RNA in situ) PMID:21267068
- G3bp1: (TS28, knock-in reporter) PMID:24194600; (TS22, RNA in situ) PMID:14681479; 1 more
- G3bp2 (G3BP stress granule assembly factor 2): (TS27, RNA in situ) PMID:16033648
- G6pc3: (TS22, RNA in situ) PMID:14681479
- Gaa: (TS23, RNA in situ) PMID:16602821; (TS28, RNA in situ) PMID:10233847; 1 more
- Gabarapl2: (TS28, knock-in reporter) PMID:24194600
- Gabbr1: (TS28, RNA in situ) PMID:16602821; (TS23, RNA in situ) PMID:16602821; 1 more
- Gabpa: (TS22, RNA in situ) PMID:14681479
- Gabra1: (TS28, RNA in situ) PMID:10936208; (TS28, RNA in situ) PMID:16602821; 1 more
- Gabra2: (TS26, immunohistochemistry) PMID:12588844; (TS22, RNA in situ) PMID:34321999
- Gabra4: (TS28, knock-in reporter); (TS28, RT-PCR) PMID:10078620
- Gabra5: (TS28, RNA in situ) PMID:21862448; (TS23, RNA in situ) PMID:21862448; 1 more
- Gabra6: (TS28, RNA in situ) PMID:16602821; (TS23, RNA in situ) PMID:16602821
- Gabrb1: (TS22, RNA in situ) PMID:14681479; (TS22, RNA in situ) PMID:17953485; 1 more
- Gabrb2: (TS28, immunohistochemistry) PMID:9882498; (TS28, RNA in situ) PMID:16602821; 3 more
- Gabrb3: (TS28, RNA in situ) PMID:15226823; (TS28, immunohistochemistry) PMID:9882498
- Gabrg1: (TS23, RNA in situ) PMID:16602821; (TS28, RNA in situ) PMID:16602821
- Gabrg2: (TS28, western) PMID:28864826; (TS28, RNA in situ) PMID:16602821; 1 more
- Gabrr2: (TS23, RNA in situ) PMID:16602821; (TS28, RNA in situ) PMID:16602821
- Gabrr3: (TS23, RNA in situ) PMID:16602821; (TS28, RNA in situ) PMID:16602821
- Gad1: (TS28, western) PMID:26776509; (TS28, RNA in situ) PMID:25322942; 10 more
- Gad2: (TS22, RNA in situ) PMID:17953485; (TS22, RNA in situ) PMID:14681479; 3 more
- Gadd45a: (TS27, RNA in situ) PMID:25450958
- Gadd45g: (TS22, RNA in situ) PMID:14681479
- Gak (cyclin G associated kinase): (TS23, RNA in situ) PMID:16602821; (TS28, RNA in situ) PMID:15226823; 1 more
- Gal: (TS28, RT-PCR); (TS23, RNA in situ) PMID:16602821; 1 more
- Galc (galactosylceramidase): (TS28, immunohistochemistry) PMID:17961552
- Galk1: (TS22, RNA in situ) PMID:14681479
- Galnt1 (polypeptide N-acetylgalactosaminyltransferase 1): (TS28, RNA in situ) PMID:16602821; (TS23, RNA in situ) PMID:16602821; 1 more
- Galnt14: (TS22, RNA in situ) PMID:14681479; (TS22, RNA in situ) PMID:34321999
- Galnt16: (TS22, RNA in situ) PMID:14681479
- Galnt17: (TS22, RNA in situ) PMID:14681479
- Galnt5: (TS23, RNA in situ) PMID:16602821; (TS28, RNA in situ) PMID:16602821
- Galnt7: (TS22, RNA in situ) PMID:14681479
- Ganab: (TS22, RNA in situ) PMID:14681479
- Gap43: (TS24, RNA in situ) PMID:12821646
- Gapdh: (TS22, RNA in situ) PMID:14681479
- Gart: (TS22, RNA in situ) PMID:14681479
- Gas1: (TS22, RNA in situ) PMID:11231094; (TS22, RNA in situ) PMID:14681479; 3 more
- Gas5: (TS22, RNA in situ) PMID:14681479
- Gata1: (TS22, RNA in situ) PMID:14681479
- Gata2: (TS22, RNA in situ) PMID:14681479
- Gata6: (TS28, RNA in situ) PMID:16602821; (TS23, RNA in situ) PMID:16602821
- Gba1: (TS28, RNA in situ) PMID:11749048; (TS27, RNA in situ) PMID:11749048
- Gbp2: (TS22, RNA in situ) PMID:14681479
- Gcat: (TS22, RNA in situ) PMID:14681479
- Gcdh: (TS28, RT-PCR)
- Gch1 (GTP cyclohydrolase 1): (TS22, RNA in situ) PMID:14681479
- Gck: (TS28, RT-PCR)
- Gclc: (TS22, RNA in situ) PMID:14681479
- Gcm2: (TS23, RNA in situ) PMID:16602821; (TS28, RNA in situ) PMID:16602821
- Gcnt1: (TS22, RNA in situ) PMID:14681479
- Gcsam: (TS28, RT-PCR)
- Gcsh: (TS22, RNA in situ) PMID:14681479
- Gdf11: (TS28, knock-in reporter) PMID:24194600
- Gdi2: (TS22, RNA in situ) PMID:14681479
- Gdnf: (TS28, RNA in situ) PMID:16602821; (TS23, RNA in situ) PMID:16602821; 1 more
- Gdpd5: (TS28, RNA in situ) PMID:15226823
- Gem: (TS28, RT-PCR) PMID:11483511
- Gemin2: (TS27, RNA in situ) PMID:16033648; (TS28, RNA in situ) PMID:16602821; 1 more
- Gfap: (TS27, immunohistochemistry) PMID:25519132; (TS27, immunohistochemistry) PMID:30574290; 37 more
- Gfod1: (TS28, knock-in reporter) PMID:24194600
- Gfod2: (TS28, knock-in reporter) PMID:24194600
- Gfpt1: (TS28, knock-in reporter) PMID:24194600
- Gfra4: (TS27, RNA in situ) PMID:10860579; (TS28, RNA in situ) PMID:10860579; 1 more
- Ggt7: (TS22, RNA in situ) PMID:14681479
- Ghitm: (TS22, RNA in situ) PMID:14681479
- Ghr (growth hormone receptor): (TS23, RNA in situ) PMID:16602821; (TS28, RT-PCR); 1 more
- Ghrh: (TS28, RT-PCR)
- Ghsr: (TS28, knock-in reporter) PMID:24194600
- Ginm1: (TS28, knock-in reporter) PMID:24194600
- Gins1 (GINS complex subunit 1): (TS22, RNA in situ) PMID:14681479
- Gja1: (TS22, RNA in situ) PMID:14681479
- Gja4: (TS28, RNA in situ) PMID:16602821; (TS23, RNA in situ) PMID:16602821
- Gjc2: (TS28, northern) PMID:11501764
- Gjc3 (gap junction protein, gamma 3): (TS28, northern) PMID:11501764
- Gjd2: (TS28, northern) PMID:11501764
- Gkap1: (TS28, knock-in reporter) PMID:24194600
- Gla: (TS28, RT-PCR)
- Glb1: (TS22, RNA in situ) PMID:14681479
- Glce: (TS23, RNA in situ) PMID:16602821; (TS28, RNA in situ) PMID:16602821
- Gldc: (TS28, RNA in situ) PMID:16602821; (TS23, RNA in situ) PMID:16602821; 1 more
- Gle1: (TS27, RNA in situ) PMID:16033648
- Glg1: (TS28, RNA in situ) PMID:15226823
- Gli1: (TS28, RNA in situ) PMID:16602821
- Gli2: (TS23, RNA in situ) PMID:16602821; (TS28, RNA in situ) PMID:16602821
- Gli3: (TS28, RNA in situ) PMID:16602821; (TS22, RNA in situ) PMID:14681479; 1 more
- Glo1: (TS28, RNA in situ) PMID:16602821; (TS23, RNA in situ) PMID:16602821
- Glra2: (TS28, knock-in reporter) PMID:24194600
- Glrb: (TS22, RNA in situ) PMID:14681479
- Glrp1: (TS28, RT-PCR)
- Glrx2: (TS22, RNA in situ) PMID:14681479
- Glrx3: (TS28, knock-in reporter) PMID:24194600
- Gls (glutaminase): (TS22, RNA in situ) PMID:14681479
- Glud1: (TS22, RNA in situ) PMID:14681479; (TS23, RNA in situ) PMID:16602821; 1 more
- Glul: (TS22, RNA in situ) PMID:14681479
- Glycam1: (TS28, RNA in situ) PMID:16602821; (TS23, RNA in situ) PMID:16602821
- Glyr1: (TS28, RNA in situ) PMID:15226823
- Gm20186: (TS22, RNA in situ) PMID:14681479
- Gm40264: (TS28, RNA in situ) PMID:28335007
- Gm4129 (predicted gene 4129): (TS23, RNA in situ) PMID:16602821; (TS28, RNA in situ) PMID:16602821
- Gmds: (TS22, RNA in situ) PMID:14681479
- Gmeb1: (TS28, RNA in situ) PMID:15226823
- Gmip: (TS28, knock-in reporter) PMID:24194600
- Gmppa: (TS28, RNA in situ) PMID:16602821; (TS23, RNA in situ) PMID:16602821
- Gmppb: (TS22, RNA in situ) PMID:14681479
- Gmpr2: (TS22, RNA in situ) PMID:14681479
- Gmps: (TS22, RNA in situ) PMID:14681479
- Gna12: (TS28, RNA in situ) PMID:16602821; (TS23, RNA in situ) PMID:16602821
- Gna13: (TS23, RNA in situ) PMID:16602821; (TS28, knock-in reporter) PMID:24194600; 1 more
- Gnai2: (TS22, RNA in situ) PMID:14681479
- Gnao1: (TS22, RNA in situ) PMID:14681479; (TS28, knock-in reporter) PMID:24194600; 2 more
- Gnaq: (TS23, RNA in situ) PMID:16602821; (TS28, RNA in situ) PMID:16602821
- Gnas: (TS28, RNA in situ) PMID:16602821; (TS23, RNA in situ) PMID:16602821
- Gnb1: (TS28, RT-PCR)
- Gnb1l: (TS28, RT-PCR) PMID:14614146
- Gng7: (TS28, RNA in situ) PMID:16602821; (TS23, RNA in situ) PMID:16602821
- Gnpat: (TS22, RNA in situ) PMID:14681479
- Gnpnat1: (TS22, RNA in situ) PMID:14681479
- Golga4: (TS22, RNA in situ) PMID:14681479
- Gorasp2: (TS28, RNA in situ) PMID:15226823
- Gosr2: (TS28, knock-in reporter) PMID:24194600
- Got1: (TS22, RNA in situ) PMID:14681479
- Got2 (glutamatic-oxaloacetic transaminase 2, mitochondrial): (TS22, RNA in situ) PMID:14681479
- Gp1bb: (TS28, RNA in situ) PMID:16602821; (TS23, RNA in situ) PMID:16602821
- Gpam: (TS22, RNA in situ) PMID:14681479
- Gpank1: (TS27, RNA in situ) PMID:16033648
- Gpatch1: (TS27, RNA in situ) PMID:16033648
- Gpatch4: (TS27, RNA in situ) PMID:16033648
- Gpc4: (TS28, western) PMID:26776509
- Gpd2: (TS22, RNA in situ) PMID:14681479
- Gphn: (TS28, western) PMID:26776509; (TS28, western) PMID:28864826; 3 more
- Gpi1: (TS22, RNA in situ) PMID:14681479
- Gpnmb: (TS28, knock-in reporter) PMID:24194600
- Gpr101: (TS22, RNA in situ) PMID:14681479
- Gpr12 (G-protein coupled receptor 12): (TS24, RNA in situ) PMID:12574419; (TS22, RNA in situ) PMID:12574419; 1 more
- Gpr137b: (TS28, knock-in reporter) PMID:24194600
- Gpr142: (TS28, RNA in situ) PMID:16378626
- Gpr155: (TS28, RNA in situ) PMID:20537985
- Gpr156: (TS28, knock-in reporter) PMID:24194600
- Gpr158: (TS28, western) PMID:28851741; (TS28, RT-PCR) PMID:28851741; 3 more
- Gpr176: (TS28, knock-in reporter) PMID:24194600
- Gpr183: (TS28, RNA in situ) PMID:16602821; (TS23, RNA in situ) PMID:16602821
- Gpr19: (TS28, RT-PCR); (TS28, knock-in reporter)
- Gpr22 (G protein-coupled receptor 22): (TS28, knock-in reporter) PMID:24194600
- Gpr3: (TS28, knock-in reporter)
- Gpr37: (TS23, RNA in situ) PMID:16602821; (TS28, knock-in reporter); 1 more
- Gpr50: (TS26, RT-PCR) PMID:22860215; (TS28, immunohistochemistry) PMID:22860215; 1 more
- Gpr6: (TS28, RNA in situ) PMID:16602821; (TS23, RNA in situ) PMID:16602821; 1 more
- Gpr65: (TS28, RT-PCR)
- Gpr83: (TS28, RT-PCR)
- Gprin1: (TS28, immunohistochemistry) PMID:18729205; (TS23, RNA in situ) PMID:18729205; 2 more
- Gpt: (TS22, RNA in situ) PMID:14681479
- Gpt2 (glutamic pyruvate transaminase (alanine aminotransferase) 2): (TS22, RNA in situ) PMID:14681479
- Gpx1: (TS22, RNA in situ) PMID:14681479
- Gpx6: (TS22, RNA in situ) PMID:14681479
- Gpx8: (TS22, RNA in situ) PMID:14681479
- Gramd2a: (TS28, RNA in situ) PMID:15226823
- Gramd4: (TS28, RNA in situ) PMID:15226823
- Grap: (TS28, RT-PCR) PMID:30610177
- Grb14: (TS23, RNA in situ) PMID:21267068
- Grb2: (TS28, RT-PCR)
- Grcc10: (TS28, knock-in reporter) PMID:24194600
- Greb1: (TS28, RNA in situ) PMID:15226823
- Grhl1: (TS28, RNA in situ) PMID:16602821; (TS23, RNA in situ) PMID:16602821
- Gria1: (TS22, RNA in situ) PMID:17953485; (TS22, RNA in situ) PMID:14681479; 4 more
- Gria2: (TS27, western) PMID:20547133; (TS28, western) PMID:20547133; 6 more
- Gria3: (TS26, immunohistochemistry) PMID:12588844
- Grid1: (TS28, RT-PCR); (TS23, RNA in situ) PMID:16602821; 1 more
- Grid2: (TS28, RT-PCR)
- Grik1: (TS28, knock-in reporter) PMID:24194600
- Grik2: (TS28, western) PMID:33408624; (TS28, RT-PCR)
- Grik4: (TS25, RNA in situ) PMID:23863479; (TS23, RNA in situ) PMID:10625551; 1 more
- Grik5: (TS28, knock-in reporter); (TS28, western) PMID:33408624
- Grin1: (TS23, RNA in situ) PMID:16602821; (TS28, RT-PCR); 7 more
- Grin2a: (TS28, western) PMID:26776509; (TS28, western) PMID:15716419; 4 more
- Grin2b: (TS23, RNA in situ) PMID:16602821; (TS28, western) PMID:26776509; 8 more
- Grin2c: (TS28, RT-PCR); (TS28, RNA in situ) PMID:16602821; 1 more
- Grin3a: (TS28, western) PMID:31712124; (TS28, knock-in reporter) PMID:24194600
- Grin3b (glutamate receptor, ionotropic, NMDA3B): (TS28, RNA in situ) PMID:16602821; (TS23, RNA in situ) PMID:16602821

Structure: hippocampus
Identifier: EMAPA:32845
Parent terms: part of telencephalon; part of hippocampal formation
Child terms with annotated genes: hippocampus marginal layer (8); hippocampus ventricular layer (30); hippocampus region (623); fimbria hippocampus (45); hippocampus layer (362); hippocampus alveus (4)
